Disease: autosomal recessive osteopetrosis 8
Species: Rattus norvegicus
Database: Rat Genome Database disease ontology annotations
Description: An osteopetrosis characterized by autosomal recessive inheritance that has material basis in homozygous mutation in the SNX10 gene on chromosome 7p15.
Identifier: DOID:0110940
Synonyms: OPTB8; SNX10-RELATED CONDITION
Parent terms: is a autosomal recessive disease; is a osteopetrosis
Evidence codes: ISO sequence orthology; ISS sequence or structural similarity

Genes annotated directly (1):
- Snx10 (sorting nexin 10): ISO from OMIM; ISO from ClinVar PMID:22499339; ISS from MouseDO
